Relations of Homo sapiens PLGLB2 in curated interaction databases, through Pathway Commons

PLGLB2 interacts with HNF1A (BIND) [PMID 14988562]; HNF4A (BIND) [PMID 14988562]; ONECUT1 (BIND) [PMID 14988562].